Organism: Nakaseomyces glabratus CBS 138
Source: Gene Ontology annotations
Aspect: molecular function
Evidence codes: IEA electronic annotation

Genes annotated directly: enables, IEA (18):
CAGL0D04004g, YCP4, CAGL0G03201g, CAGL0H08580g, FRDS1, CAGL0I02574g, CAGL0E05676g, CAGL0I01320g, CAGL0L09537g, OYE2, GLT1, CAGL0K05687g, PST3, NCP1, CAGL0K10890g, CAGL0M00374g, RFS1, PST2

GO term: FMN binding
Binding to flavin mono nucleotide. Flavin mono nucleotide (FMN) is the coenzyme or the prosthetic group of various flavoprotein oxidoreductase enzymes.
Identifier: GO:0010181
Synonyms: flavin mononucleotide binding
Parent terms: is a ribonucleotide binding; is a anion binding
